Relations of Homo sapiens SLU7 in MSigDB transcription factor motif sets, through Pathway Commons

SLU7 has its expression controlled by ETV7; FOXF2; FOXO1; FOXQ1.